Gene list: MP_ABNORMAL_MACROPHAGE_CHEMOTAXIS
Species: Mus musculus
Database: MSigDB 2026.2.Mm, Mammalian Phenotype Ontology
Description: anomaly in the accumulation of macrophages in a specific location in response to a wide variety of substances released at the sites of inflammatory reactions
Exact source: MP:0010760

Members (56):
- Angptl2 (angiopoietin-like 2)
- B4galt1 (UDP-Gal:betaGlcNAc beta 1,4- galactosyltransferase, polypeptide 1)
- Ccl2 (C-C motif chemokine ligand 2)
- Ccr2 (C-C motif chemokine receptor 2)
- Ccr5 (C-C motif chemokine receptor 5)
- Cd163 (CD163 antigen)
- Cd36 (CD36 molecule)
- Cdkn1a (cyclin dependent kinase inhibitor 1A)
- Cmklr1 (chemerin chemokine-like receptor 1)
- Cnn2 (calponin 2)
- Csf1 (colony stimulating factor 1 (macrophage))
- Csf2 (colony stimulating factor 2 (granulocyte-macrophage))
- Cx3cr1 (C-X3-C motif chemokine receptor 1)
- Cxcr3 (C-X-C motif chemokine receptor 3)
- Dock10 (dedicator of cytokinesis 10)
- Dock11 (dedicator of cytokinesis 11)
- Fcer2a (Fc receptor, IgE, low affinity II, alpha polypeptide)
- Flt1 (FMS-like tyrosine kinase 1)
- Foxo6 (forkhead box O6)
- Fpr2 (formyl peptide receptor 2)
- Glb1 (galactosidase, beta 1)
- Gpr132 (G protein-coupled receptor 132)
- Ifng (interferon gamma)
- Il33 (interleukin 33)
- Il4ra (interleukin 4 receptor, alpha)
- Inpp5d (inositol polyphosphate-5-phosphatase D)
- Itga4 (integrin alpha 4)
- Itgb3 (integrin beta 3)
- Lgals3 (lectin, galactose binding, soluble 3)
- Litaf (LPS-induced TN factor)
- Mcoln2 (mucolipin 2)
- Mdk (midkine)
- Mmp28 (matrix metallopeptidase 28 (epilysin))
- Mmp7 (matrix metallopeptidase 7)
- Mpz (myelin protein zero)
- Myo9b (myosin IXb)
- Ndrg2 (N-myc downstream regulated gene 2)
- Ninj1 (ninjurin 1)
- Pik3cg (phosphatidylinositol-4,5-bisphosphate 3-kinase catalytic subunit gamma)
- Plau (plasminogen activator, urokinase)
- Plec (plectin)
- Plgrkt (plasminogen receptor, C-terminal lysine transmembrane protein)
- Pon2 (paraoxonase 2)
- Ptges (prostaglandin E synthase)
- Ptk2b (PTK2 protein tyrosine kinase 2 beta)
- Ptn (pleiotrophin)
- Rel (Rel proto-oncogene, NFKB subunit)
- Rock1 (Rho-associated coiled-coil containing protein kinase 1)
- S100a4 (S100 calcium binding protein A4)
- Selp (selectin, platelet)
- Spp1 (secreted phosphoprotein 1)
- Tax1bp1 (Tax1 (human T cell leukemia virus type I) binding protein 1)
- Tlr4 (toll-like receptor 4)
- Traf3ip2 (TRAF3 interacting protein 2)
- Trpv2 (transient receptor potential cation channel, subfamily V, member 2)
- Vdr (vitamin D (1,25-dihydroxyvitamin D3) receptor)
